Organism: Mus musculus
Source: miEAA, GO Annotations indirect mature

microRNAs (107):
mmu-miR-10a-5p mmu-miR-10b-5p mmu-miR-1187 mmu-miR-1192 mmu-miR-124-3p mmu-miR-1264-3p mmu-miR-128-3p mmu-miR-129-5p mmu-miR-136-5p mmu-miR-143-3p mmu-miR-149-5p mmu-miR-150-5p mmu-miR-155-5p mmu-miR-15a-5p mmu-miR-17-5p mmu-miR-188-5p mmu-miR-1953 mmu-miR-19b-3p mmu-miR-203-3p mmu-miR-205-5p mmu-miR-223-3p mmu-miR-24-3p mmu-miR-290a-5p mmu-miR-292a-5p mmu-miR-297b-3p
mmu-miR-298-5p mmu-miR-301b-3p mmu-miR-3057-3p mmu-miR-3059-5p mmu-miR-3082-5p mmu-miR-3090-3p mmu-miR-3100-5p mmu-miR-3110-5p mmu-miR-329-3p mmu-miR-335-5p mmu-miR-340-5p mmu-miR-342-3p mmu-miR-343 mmu-miR-344-3p mmu-miR-344d-3p mmu-miR-344e-3p mmu-miR-3473b mmu-miR-3473c mmu-miR-34b-5p mmu-miR-3572-3p mmu-miR-362-3p mmu-miR-369-3p mmu-miR-370-3p mmu-miR-374b-5p mmu-miR-374c-5p
mmu-miR-377-3p mmu-miR-378a-3p mmu-miR-384-3p mmu-miR-410-3p mmu-miR-425-5p mmu-miR-450b-3p mmu-miR-451a mmu-miR-466a-3p mmu-miR-466a-5p mmu-miR-466b-5p mmu-miR-466c-5p mmu-miR-466d-3p mmu-miR-466d-5p mmu-miR-466e-3p mmu-miR-466e-5p mmu-miR-466f mmu-miR-466f-3p mmu-miR-466f-5p mmu-miR-466h-5p mmu-miR-466i-3p mmu-miR-466i-5p mmu-miR-466j mmu-miR-466k mmu-miR-466l-3p mmu-miR-466l-5p
mmu-miR-466m-3p mmu-miR-466m-5p mmu-miR-466n-5p mmu-miR-466o-3p mmu-miR-466o-5p mmu-miR-466p-5p mmu-miR-466q mmu-miR-467e-5p mmu-miR-467f mmu-miR-467g mmu-miR-467h mmu-miR-471-3p mmu-miR-488-3p mmu-miR-495-3p mmu-miR-511-3p mmu-miR-5113 mmu-miR-5125 mmu-miR-5127 mmu-miR-539-5p mmu-miR-541-5p mmu-miR-665-3p mmu-miR-666-3p mmu-miR-669c-3p mmu-miR-669f-3p mmu-miR-669m-5p
mmu-miR-677-5p mmu-miR-709 mmu-miR-758-3p mmu-miR-759 mmu-miR-760-5p mmu-miR-9-5p mmu-miR-99b-5p

microRNA set: regulation of cell growth (GO:0001558)
